Organism: Mus musculus
Source: Mouse Genome Informatics, Mammalian Phenotype annotations of single-gene genotypes

Genes whose perturbation gives this phenotype (26):
- Arap1 (ArfGAP with RhoGAP domain, ankyrin repeat and PH domain 1): Arap1<tm1b(EUCOMM)Wtsi>/Arap1<tm1b(EUCOMM)Wtsi>
- Asap1 (ArfGAP with SH3 domain, ankyrin repeat and PH domain1): Asap1<Gt(RRS873)Byg>/Asap1<Gt(RRS873)Byg> PMID:31246957
- Atoh1 (atonal bHLH transcription factor 1): Atoh1<tm2Hzo>/Atoh1<tm2Hzo> PMID:19914183
- bd (bradypneic): bd/bd PMID:893991
- Bdnf (brain derived neurotrophic factor): Bdnf<tm1Lfr>/Bdnf<tm1Lfr> PMID:8137432
- Cpeb2 (cytoplasmic polyadenylation element binding protein 2): Cpeb2<tm1.2Yshu>/Cpeb2<tm1.2Yshu> PMID:27810937
- Dhcr7 (7-dehydrocholesterol reductase): Dhcr7<tm1Gst>/Dhcr7<tm1Gst> PMID:15005800
- Dscam (DS cell adhesion molecule): Dscam<tm1.1Kzy>/Dscam<tm1.1Kzy> PMID:19261893
- Hmox2 (heme oxygenase 2): Hmox2<tm1Poss>/Hmox2<tm1Poss> PMID:15219859
- Ighmbp2 (immunoglobulin mu DNA binding protein 2): Ighmbp2<nmd-2J>/Ighmbp2<nmd-2J> PMID:15069027; Ighmbp2<em1Cll>/Ighmbp2<em1Cll> PMID:34726235
- Kcnj3 (potassium inwardly-rectifying channel, subfamily J, member 3): Kcnj3<tm1.1(KOMP)Vlcg>/Kcnj3<tm1.1(KOMP)Vlcg>
- Mir34a (microRNA 34a): Mir34a<tm1.2Arte>/Mir34a<tm1.2Arte> PMID:25348795
- Ndufs4 (NADH:ubiquinone oxidoreductase core subunit S4): Ndufs4<tm1.1Rpa>/Ndufs4<tm1.1Rpa> PMID:22653057
- Nrxn1 (neurexin I): Nrxn1<tm1b(KOMP)Wtsi>/Nrxn1<tm1b(KOMP)Wtsi>
- Nudt19 (nudix hydrolase 19): Nudt19<tm1.1(KOMP)Vlcg>/Nudt19<tm1.1(KOMP)Vlcg>
- Phox2a (paired-like homeobox 2a): Phox2a<tm1.1Sgu>/Phox2a<tm1.1Sgu> PMID:14749437
- Pnck (pregnancy upregulated non-ubiquitously expressed CaM kinase): Pnck<tm1b(KOMP)Wtsi>/Y
- Scube3 (signal peptide, CUB domain, EGF-like 3): Scube3<m1Mhda>/Scube3<m1Mhda> PMID:27815347
- Sepsecs (Sep (O-phosphoserine) tRNA:Sec (selenocysteine) tRNA synthase): Sepsecs<tm1.1Usch>/Sepsecs<tm1.1Usch> PMID:34794077
- Sgca (sarcoglycan, alpha (dystrophin-associated glycoprotein)): Sgca<tm2Kcam>/Sgca<tm2Kcam> PMID:28797108
- Sgcd (sarcoglycan, delta (dystrophin-associated glycoprotein)): Sgcd<tm1Mcn>/Sgcd<tm1Mcn> PMID:28797108
- Slc6a9 (solute carrier family 6 (neurotransmitter transporter, glycine), member 9): Slc6a9<tm1Betz>/Slc6a9<tm1Betz> PMID:14622582
- Sox11 (SRY (sex determining region Y)-box 11): Sox11<tm1Weg>/Sox11<tm1Weg> PMID:15254231
- Tph2 (tryptophan hydroxylase 2): Tph2<tm1Bdr>/Tph2<tm1Bdr> PMID:19520831
- Unc13a (unc-13 homolog A): Unc13a<tm1Bros>/Unc13a<tm1Bros> PMID:10440375
- Zscan10 (zinc finger and SCAN domain containing 10): Zscan10<Gt(285B6)1.1Cmhd>/Zscan10<Gt(285B6)1.1Cmhd> PMID:25111779

Phenotype: decreased pulmonary respiratory rate
fewer than the normal number of breaths per minute
Identifier: MP:0005574
Synonyms: bradypnea; decreased BF; decreased breathing frequency; decreased pulmonary ventilation rate; decreased respiration rate; decreased respiratory rate
Parent terms: is a abnormal pulmonary respiratory rate
